Organism: Drosophila melanogaster
Source: FlyBase phenotype annotations (phenotypic class, or the anatomical structure affected)

Genes whose perturbation gives this phenotype (21):
- BicD (Bicaudal D): BicD<r5> (germline clone) PMID:10851125; BicD<R26> PMID:10851125; BicD<R26> (ectopic) PMID:10851125
- c(2)M (crossover suppressor on 2 of Manheim): c(2)M<EP2115> (oogenesis stage S1) PMID:31107865
- c(3)G (crossover suppressor on 3 of Gowen): c(3)G<ccΔ2> (oogenesis, oogenesis) PMID:31570610; c(3)G<ccΔ3> (oogenesis, oogenesis) PMID:31570610; c(3)G<ccΔ1> (oogenesis, oogenesis) PMID:31570610; 1 more
- corolla (corolla): corolla<1> PMID:24913682
- ctp (cut up): ctp<exc3> (somatic clone) PMID:15077115
- Dhc64C (Dynein heavy chain 64C): Dhc64C<greco> (germline clone) PMID:11311168
- egl (egalitarian): egl<3e> PMID:15077115; egl<1> (ectopic) PMID:14973288; egl<dlc2pt.otu> PMID:15077115
- mamo (maternal gene required for meiosis): mamo<SVA53> PMID:17600690
- mio (missing oocyte): mio<unspecified> PMID:14973288
- mus301 (mutagen-sensitive 301): mus301<094> PMID:10851125
- Nipped-B (Nipped-B): Nipped-B<292.1> PMID:17909832; Nipped-B<407> PMID:17909832; Nipped-B<10E> PMID:17909832; 2 more
- orb (oo18 RNA-binding protein): orb<F343> (ectopic) PMID:10851125; orb<mel> PMID:10851125
- par-1 (par-1): par-1<W3> (germline clone) PMID:11245586
- ranshi (ranshi): ranshi<e00091> PMID:20045686
- SA1 (Stromalin 1): SA1<GL00534> (adult stage, female) PMID:27291057; SA1<86> (adult stage, female, germline clone) PMID:27291057
- sina (seven in absentia): sina<A4> (oogenesis stage S1) PMID:31107865
- spn-A (spindle A): spn-A<3> PMID:10851125
- spn-B (spindle B): spn-B<1> PMID:10851125
- spn-D (spindle D): spn-D<2> PMID:10851125
- spn-E (spindle E): spn-E<1> PMID:10851125
- tsu (tsunagi): tsu<Δ3-5> (germline clone) PMID:17628520

Phenotype: synaptonemal complex
